Compound: ICRF-193
Species: Homo sapiens
Database: Probes & Drugs

Targets (4):
- FFP: biochemical pActivity 4.3
- MAPT (microtubule associated protein tau): biochemical pActivity 5.35
- ALDH1A1 (aldehyde dehydrogenase 1 family member A1): biochemical pActivity 4.95
- FBXO3 (F-box protein 3): biochemical pActivity 4.55
